# siderophore-iron transmembrane transporter activity

Organism: Pseudomonas aeruginosa PAO1
Source: Gene Ontology annotations
Aspect: molecular function
Evidence codes: IEA electronic annotation

Enables the transfer of a solute or solutes from one side of a membrane to the other according to the reaction: siderophore-iron(out) + H+(out) = siderophore-iron(in) + H+(in).

Genes annotated directly: enables, IEA (18):
- PA0151 (TonB-dependent receptor)
- fpvB (second ferric pyoverdine receptor FpvB)
- fecA (Fe(III) dicitrate transporter FecA)
- PA1365 (siderophore receptor)
- pirA (outer membrane receptor FepA)
- PA4837 (hypothetical protein)
- femA (ferric-mycobactin receptor FemA)
- fiuA (ferrichrome receptor FiuA)
- PA1322 (TonB-dependent receptor)
- PA4514 (iron transport outer membrane receptor)
- PA3268 (TonB-dependent receptor)
- fptA (Fe(III)-pyochelin outer membrane receptor)
- PA4675 (TonB-dependent receptor)
- PA2911 (TonB-dependent receptor)
- fpvA (ferripyoverdine receptor)
- PA0434 (hypothetical protein)
- foxA (ferrioxamine receptor FoxA)
- pfeA (ferric enterobactin receptor)

Further genes annotated to more specific terms (10):
PA1922 PA2289 hasR phuR PA1613 femI oprC PA0781 fepC PA4156

Identifier: GO:0015343
Synonyms: iron-siderophore transporter activity
Parent terms: is a iron chelate transmembrane transporter activity
Child terms with annotated genes: siderophore uptake transmembrane transporter activity (25); ferric-enterobactin transmembrane transporter activity (1); ferrichrome transmembrane transporter activity (1); enterobactin transmembrane transporter activity (2)
